# regulation of transcription by RNA polymerase II

Organism: Homo sapiens
Source: miEAA, miRPathDB GO Biological process mature

microRNAs (249):
hsa-miR-181c-5p, hsa-miR-106a-5p, hsa-miR-548n, hsa-miR-541-5p, hsa-miR-3921, hsa-let-7c-5p, hsa-miR-6825-5p, hsa-miR-145-5p, hsa-miR-148a-3p, hsa-miR-32-5p, hsa-miR-204-5p, hsa-miR-548am-3p, hsa-miR-301a-5p, hsa-miR-548ac, hsa-miR-200b-5p, hsa-miR-10b-5p, hsa-miR-4768-5p, hsa-miR-2277-5p, hsa-miR-29c-3p, hsa-miR-3191-5p, hsa-miR-181a-5p, hsa-miR-624-3p, hsa-miR-6083, hsa-miR-5681a, hsa-miR-4653-5p,
hsa-miR-1181, hsa-let-7g-3p, hsa-miR-6731-5p, hsa-miR-301b-3p, hsa-miR-34b-5p, hsa-miR-877-5p, hsa-miR-376a-3p, hsa-miR-367-3p, hsa-miR-376c-3p, hsa-miR-942-5p, hsa-miR-135a-5p, hsa-miR-212-3p, hsa-miR-507, hsa-miR-30c-5p, hsa-miR-26a-5p, hsa-miR-190a-3p, hsa-miR-342-5p, hsa-miR-93-5p, hsa-miR-33a-5p, hsa-miR-452-5p, hsa-miR-619-3p, hsa-miR-3680-3p, hsa-miR-1255a, hsa-miR-6832-3p, hsa-miR-1252-3p,
hsa-let-7b-3p, hsa-miR-27a-3p, hsa-miR-889-3p, hsa-miR-15a-5p, hsa-miR-181d-5p, hsa-miR-3177-3p, hsa-miR-22-3p, hsa-miR-574-3p, hsa-miR-6777-5p, hsa-miR-107, hsa-miR-422a, hsa-miR-301b-5p, hsa-miR-98-3p, hsa-miR-29b-3p, hsa-miR-199b-5p, hsa-miR-23b-3p, hsa-miR-125a-5p, hsa-miR-410-3p, hsa-miR-185-5p, hsa-miR-488-5p, hsa-miR-548aq-3p, hsa-miR-100-5p, hsa-miR-5011-5p, hsa-miR-223-3p, hsa-miR-200a-5p,
hsa-miR-429, hsa-miR-34c-5p, hsa-miR-7844-5p, hsa-miR-200c-3p, hsa-miR-6789-5p, hsa-let-7a-3p, hsa-miR-5692a, hsa-miR-155-5p, hsa-miR-135b-5p, hsa-miR-199a-5p, hsa-let-7f-2-3p, hsa-miR-153-3p, hsa-miR-31-5p, hsa-miR-1255b-5p, hsa-miR-211-5p, hsa-miR-19a-3p, hsa-miR-138-5p, hsa-miR-3175, hsa-miR-6763-5p, hsa-miR-300, hsa-miR-30b-5p, hsa-miR-548x-3p, hsa-miR-4712-5p, hsa-miR-605-3p, hsa-miR-92a-2-5p,
hsa-miR-9-5p, hsa-miR-5571-5p, hsa-miR-519c-3p, hsa-miR-202-3p, hsa-miR-519d-3p, hsa-miR-520d-5p, hsa-miR-7159-5p, hsa-miR-363-3p, hsa-miR-128-1-5p, hsa-miR-30d-5p, hsa-miR-515-5p, hsa-miR-302a-5p, hsa-miR-590-5p, hsa-miR-3153, hsa-miR-1257, hsa-miR-130a-3p, hsa-miR-143-3p, hsa-miR-4262, hsa-miR-548ae-3p, hsa-miR-106b-5p, hsa-let-7a-5p, hsa-miR-6833-3p, hsa-miR-604, hsa-miR-4509, hsa-miR-139-5p,
hsa-miR-203a-3p, hsa-miR-320c, hsa-miR-296-3p, hsa-miR-181b-5p, hsa-miR-5688, hsa-miR-494-3p, hsa-miR-206, hsa-miR-20a-5p, hsa-miR-29a-3p, hsa-miR-503-5p, hsa-miR-497-5p, hsa-miR-146a-5p, hsa-miR-21-5p, hsa-miR-519a-3p, hsa-miR-146a-3p, hsa-miR-8076, hsa-miR-140-5p, hsa-miR-524-5p, hsa-miR-3616-3p, hsa-miR-218-5p, hsa-miR-454-3p, hsa-miR-424-5p, hsa-miR-548l, hsa-let-7f-1-3p, hsa-miR-214-3p,
hsa-miR-490-5p, hsa-miR-101-3p, hsa-miR-6835-3p, hsa-miR-196b-5p, hsa-miR-125b-5p, hsa-miR-1185-2-3p, hsa-miR-6820-5p, hsa-miR-376b-3p, hsa-miR-126-3p, hsa-miR-6126, hsa-miR-15b-5p, hsa-miR-8085, hsa-miR-646, hsa-miR-219a-5p, hsa-miR-4302, hsa-miR-423-5p, hsa-miR-17-5p, hsa-miR-221-3p, hsa-miR-378a-3p, hsa-miR-381-3p, hsa-miR-6739-5p, hsa-miR-92a-3p, hsa-miR-557, hsa-miR-3692-3p, hsa-miR-5681b,
hsa-miR-92b-3p, hsa-miR-2110, hsa-miR-4464, hsa-let-7c-3p, hsa-miR-339-3p, hsa-miR-95-5p, hsa-miR-6826-5p, hsa-miR-4762-5p, hsa-miR-664a-3p, hsa-miR-2054, hsa-miR-320b, hsa-miR-199a-3p, hsa-miR-144-3p, hsa-miR-1246, hsa-miR-582-5p, hsa-miR-198, hsa-miR-34a-3p, hsa-miR-19b-3p, hsa-miR-638, hsa-miR-184, hsa-miR-708-5p, hsa-miR-449a, hsa-miR-548ah-3p, hsa-miR-6733-5p, hsa-miR-9-3p,
hsa-miR-6889-5p, hsa-miR-27b-3p, hsa-miR-195-5p, hsa-miR-25-3p, hsa-miR-20b-5p, hsa-miR-425-3p, hsa-miR-92a-1-5p, hsa-miR-3150a-3p, hsa-miR-4325, hsa-miR-200a-3p, hsa-miR-141-3p, hsa-miR-491-5p, hsa-miR-505-5p, hsa-miR-3162-3p, hsa-miR-103a-3p, hsa-miR-18a-5p, hsa-miR-548aj-3p, hsa-miR-4467, hsa-miR-3925-3p, hsa-miR-450b-5p, hsa-miR-6809-3p, hsa-miR-200b-3p, hsa-miR-1179, hsa-miR-186-5p, hsa-miR-6732-5p,
hsa-miR-222-3p, hsa-miR-675-5p, hsa-miR-6878-5p, hsa-miR-182-5p, hsa-miR-4524a-5p, hsa-miR-18b-5p, hsa-miR-1185-1-3p, hsa-miR-23a-3p, hsa-miR-656-3p, hsa-miR-130b-3p, hsa-miR-4671-5p, hsa-miR-1277-5p, hsa-miR-770-5p, hsa-miR-4524b-5p, hsa-miR-17-3p, hsa-miR-548j-3p, hsa-miR-4666a-3p, hsa-miR-6885-5p, hsa-miR-6838-5p, hsa-miR-495-3p, hsa-miR-144-5p, hsa-miR-128-3p, hsa-miR-329-5p, hsa-miR-133b
